Organism: Homo sapiens
Source: miEAA, NPInter mature

microRNAs (15):
hsa-miR-133b hsa-miR-3129-5p hsa-miR-199b-5p hsa-miR-144-3p hsa-miR-3681-3p hsa-miR-204-3p hsa-miR-205-5p hsa-miR-188-3p hsa-miR-216a-3p hsa-miR-382-5p hsa-miR-211-3p hsa-miR-339-5p hsa-miR-6866-3p hsa-miR-199a-5p hsa-miR-27b-3p

microRNA set: SUCLG1
